Gene set: TG(18:3(9Z,12Z,15Z)/20:4(5Z,8Z,11Z,14Z)/o-18:0)
Species: Homo sapiens
Database: Harmonizome dataset HMDB Metabolites of Enzymes
Link: http://www.hmdb.ca/metabolites/HMDB55287
Set type: metabolite
Association: protein-metabolite associations by manual literature curation
Measurement: association by literature curation

Genes (34):
- APOA1 (apolipoprotein A1)
- APOA4 (apolipoprotein A4)
- APOA5 (apolipoprotein A5)
- APOB (apolipoprotein B)
- APOC3 (apolipoprotein C3)
- APOE (apolipoprotein E)
- CD36 (CD36 molecule (CD36 blood group))
- CEL (carboxyl ester lipase)
- CES1 (carboxylesterase 1)
- CETP (cholesteryl ester transfer protein)
- CPT1A (carnitine palmitoyltransferase 1A)
- CPT1B (carnitine palmitoyltransferase 1B)
- CPT2 (carnitine palmitoyltransferase 2)
- DGAT1 (diacylglycerol O-acyltransferase 1)
- DGAT2 (diacylglycerol O-acyltransferase 2)
- LIPA (lipase A, lysosomal acid type)
- LIPC (lipase C, hepatic type)
- LIPE (lipase E, hormone sensitive type)
- LIPF (lipase F, gastric type)
- LIPG (lipase G, endothelial type)
- LPL (lipoprotein lipase)
- MGLL (monoglyceride lipase)
- MOGAT1 (monoacylglycerol O-acyltransferase 1)
- MOGAT2 (monoacylglycerol O-acyltransferase 2)
- MOGAT3 (monoacylglycerol O-acyltransferase 3)
- MTTP (microsomal triglyceride transfer protein)
- P4HB (prolyl 4-hydroxylase subunit beta)
- PLB1 (phospholipase B1)
- PNLIP (pancreatic lipase)
- PNLIPRP1 (pancreatic lipase related protein 1)
- PNLIPRP2 (pancreatic lipase related protein 2 (gene/pseudogene))
- PNPLA3 (patatin like domain 3, 1-acylglycerol-3-phosphate O-acyltransferase)
- PNPLA4 (patatin like domain 4, phospholipase and triacylglycerol lipase)
- SLC27A1 (solute carrier family 27 member 1)
